ANGIOTENSIN II
Homo sapiens, Probes & Drugs

Targets (3):
- AGTR1 (angiotensin II receptor type 1): biochemical pActivity 9.28; cellular pActivity 8.82
- AGTR2 (angiotensin II receptor type 2): biochemical pActivity 8.72
- KCNK3 (potassium two pore domain channel subfamily K member 3): blocker
